Organism: Saccharomyces cerevisiae S288C
Source: Saccharomyces Genome Database phenotype annotations

Genes whose perturbation gives this phenotype (31):
- REG1 (protein phosphatase regulator REG1): null, classical genetics PMID:23472170
- GLR1 (glutathione-disulfide reductase GLR1): null, classical genetics PMID:18496816
- GRX3 (monothiol glutaredoxin GRX3): null, classical genetics PMID:18496816
- SWI6 (transcriptional regulator SWI6): null, classical genetics PMID:18496816
- DUN1 (serine/threonine protein kinase DUN1): null, classical genetics PMID:18496816
- TSA1 (thioredoxin peroxidase TSA1): null, classical genetics PMID:18496816
- RAD9 (chromatin-binding protein RAD9): null, classical genetics PMID:18496816
- PTC2 (type 2C protein phosphatase PTC2): null, classical genetics PMID:18496816
- POL32 (DNA polymerase delta subunit POL32): null, classical genetics PMID:18496816
- GRX5 (monothiol glutaredoxin GRX5): null, classical genetics PMID:18496816
- CSM3 (Csm3p): null, classical genetics PMID:18496816
- YAP1 (DNA-binding transcription factor YAP1): null, classical genetics PMID:18496816
- SNF1 (AMP-activated serine/threonine-protein kinase catalytic subunit SNF1): null, classical genetics PMID:23472170
- RAD17 (Rad17p): null, classical genetics PMID:18496816
- SOD2 (superoxide dismutase SOD2): null, classical genetics PMID:18496816
- RAD24 (Rad24p): null, classical genetics PMID:18496816
- RAD5 (DNA helicase RAD5): null, classical genetics PMID:18496816
- BMH2 (14-3-3 family protein BMH2): null, classical genetics PMID:18496816
- REV7 (Rev7p): null, classical genetics PMID:18496816
- CHK1 (serine/threonine protein kinase CHK1): null, classical genetics PMID:18496816
- AFT2 (Aft2p): null, classical genetics PMID:27618952
- RAD52 (recombinase RAD52): null, classical genetics PMID:18496816
- ELM1 (serine/threonine protein kinase ELM1): null, classical genetics PMID:23472170
- AFT1 (DNA-binding transcription factor AFT1): null, classical genetics PMID:23472170; null, classical genetics PMID:27618952
- RAD18 (E3 ubiquitin-protein ligase RAD18): null, classical genetics PMID:18496816
- DDC1 (Ddc1p): null, classical genetics PMID:18496816
- RFX1 (Rfx1p): null, classical genetics PMID:18496816
- TEL1 (DNA-binding protein kinase TEL1): null, classical genetics PMID:18496816
- ASF1 (nucleosome assembly factor ASF1): null, classical genetics PMID:18496816
- RAD6 (E2 ubiquitin-conjugating protein RAD6): null, classical genetics PMID:18496816
- MMS2 (E2 ubiquitin-conjugating protein MMS2): null, classical genetics PMID:18496816

Phenotype: resistance to chemicals: decreased (selenite(2-))
Parent terms: is a resistance to chemicals: decreased
